GO term: membrane destabilizing activity
Species: Danio rerio
Database: Gene Ontology annotations
Description: Binding to a membrane and increasing its permeability. This may lead to cell membrane lysis and cell content release.
Identifier: GO:0140912
Parent terms: is a molecular_function
Aspect: molecular function
Evidence codes: IBA biological aspect of ancestor; ISS sequence or structural similarity

Genes annotated directly (1):
- ninj1 (ninjurin 1): enables, ISS; IBA
